Organism: Rattus norvegicus
Source: miEAA, GO Annotations indirect mature

microRNAs (2):
rno-miR-1-3p, rno-miR-181a-5p

microRNA set: biological process involved in interaction with symbiont (GO:0051702)
